GO term: regulation of protein kinase activity
Species: Arabidopsis thaliana
Database: Gene Ontology annotations
Description: Any process that modulates the frequency, rate or extent of protein kinase activity.
Identifier: GO:0045859
Parent terms: is a regulation of protein phosphorylation; is a regulation of kinase activity
Child terms with annotated genes: regulation of protein serine/threonine kinase activity (2)
Aspect: biological process
Evidence codes: IPI physical interaction

Genes annotated directly (1):
- AT4G16360 (SNF1-related protein kinase regulatory subunit beta-2): acts upstream of or within, IPI with KIN10 PMID:25736509

Further genes annotated to more specific terms (2):
AT4G36390, AT5G06830
